Organism: Homo sapiens
Source: DSigDB
Evidence: text mining of abstracts

Genes named with it (18):
- ABCB11 (ATP binding cassette subfamily B member 11): PMID 22564513, 23139217, 23139217, 22609295, 22096226, 22665165
- ABCC2 (ATP binding cassette subfamily C member 2): PMID 20643783, 22268002, 24089008, 20683964, 20683964, 20683964
- ABCC3 (ATP binding cassette subfamily C member 3): PMID 21756856, 21756856, 20643783, 24089008, 21800341
- ABCG8 (ATP binding cassette subfamily G member 8): PMID 22628034, 20210363, 20210363, 22665165, 22665165, 21319191
- ALB (albumin): PMID 22155097, 21797258, 20232881, 24935961, 23280859
- AURKB (aurora kinase B): PMID 24226095, 22525741, 24988476, 24007882, 24007882
- BFAR (bifunctional apoptosis regulator): PMID 22628034, 22123228, 22123228, 22564513, 21464203, 22268101
- COX8C (cytochrome c oxidase subunit 8C): PMID 23431047, 23518683, 20847296, 23641669, 24553582
- CYP7A1 (cytochrome P450 family 7 subfamily A member 1): PMID 21489953, 20949553, 20531290, 19585467, 23852734, 23139217
- CYP8B1 (cytochrome P450 family 8 subfamily B member 1): PMID 20531290, 23431047, 24226095, 22111624, 20675645, 23391614
- FGF19 (fibroblast growth factor 19): PMID 23852734, 20725912, 20725912, 22268002, 22268002, 23518683
- HSD11B1 (hydroxysteroid 11-beta dehydrogenase 1): PMID 21081177, 24294781, 23199712, 23112879, 20974489, 19840420
- INS (insulin): PMID 23264565, 22369880, 21736725, 21205219, 22546653, 24988476
- KSR1 (kinase suppressor of ras 1): PMID 20884752, 23051670, 24498649, 24118394, 23872411
- NFKBIL1 (NFKB inhibitor like 1): PMID 20949553, 21655991, 21655991, 24740327, 24740327
- SLC25A20 (solute carrier family 25 member 20): PMID 21296199, 24120911, 23641669, 21800341, 21800341
- SLC7A1 (solute carrier family 7 member 1): PMID 22426778, 20537512, 20676937, 23199712, 21049545, 22546653
- UGT2B11 (UDP glucuronosyltransferase family 2 member B11): PMID 24185835, 23427403, 24089008, 23756265, 21111425

Compound: Colalin (VAN)
